Organism: Homo sapiens
Source: ChEA3 tissue library, urinary
Content: genes co-expressed with the factor in samples of this tissue

Co-expressed genes (300):
SMARCAD1, ELMOD2, WDR48, PABPC4L, SLC25A36, SIKE1, ZRANB2, HNRNPDL, LZTFL1, PDIK1L, LANCL1, NUCKS1, AZI2, ZNF501, PREPL, TRMT13, UBTD2, SF3B1, SRP9, SCOC, HOOK1, SEPTIN11, RYBP, SEPTIN2, PCNP,
EFCAB7, FPGT, HNRNPA3, APPL1, AGL, ZMYM4, POLR2M, TIA1, PRMT9, HNRNPR, ETAA1, AASDH, COMMD2, KIAA1143, PPP4R2, TRMT10A, DHX15, ANP32E, WDR35, CFAP97, MRFAP1L1, ST6GALNAC3, PNRC2, N4BP2, ADGRL2,
CSDE1, TMEM237, H3-3A, ZBTB26, ARL5B, KCNT2, TMEM184C, BMI1, ZNF518B, EPM2AIP1, KHDRBS1, CWC22, PNMA8A, GMCL1, C5orf24, TCAF1, AGGF1, GCFC2, DCK, SSX2IP, MARCHF7, MORF4L1, SMARCE1, DCAF17, TRAM1L1,
NUDT21, PFN2, UBP1, SMARCA5, EXTL2, TSLIG2, SLC30A9, TTC14, RCHY1, LAMTOR3, ZNF197, KCNMB2, ZNF502, LRRC40, GUCY1B1, RFC1, ASTE1, ARL6, DCAF7, RWDD4, CCDC121, PRKD3, STARD7, RAVER2, GNPDA2,
TAF9B, DACH1, CNOT7, HS2ST1, GPRASP2, SMARCC1, SPAST, ORMDL1, PRPF38A, HNRNPK, CSRNP3, BBS10, ZNF214, MAP9, GGPS1, SLC39A10, ZBBX, METTL18, EML4, FAM8A1, ATF2, ZMYM1, ARFIP1, ERBB4, RIMOC1,
G3BP2, MRPS14, RBPJ, UBE2D3, BBS7, VPS45, PCDH18, MTNAP1, ATG4C, OSBPL11, GPBP1, C4orf46, ZKSCAN8, THAP12, CNBP, TRIB2, ASNSD1, SAMTOR, PLRG1, DHX9, CALM2, RAD21, ADGRL3, TADA1, ZC3H11A,
REST, PPP4R3B, SACM1L, NR1D2, UBA3, PIGK, PLCH1, UBA5, ZNF644, EDNRA, TASOR, EXOC5, ATXN7L3B, HMGN1, ZNF92, SP3, SENP7, IPO7, ZNF664, GNPAT, LRRC39, FUBP1, SULT1E1, AP1AR, LGI2,
GORAB, PRPF40A, SOCS5, HNRNPA2B1, TSN, DHX40, DZIP3, KCTD8, C1GALT1C1L, EPHA4, POLR2B, FCF1P2, HNRNPLL, NKAIN2, MOB1B, KLF12, WDCP, CACHD1, ZFR, TSPAN6, AXDND1, NRAS, NFYB, ABCA11P, BCL9,
XRCC5, PKN2, PHF10, WDR82, TIGD4, CDC42, ZNF654, DDX20, RP11-366M4.11, MAP10, U2SURP, LDAH, ZMPSTE24, ROBO2, SLC71A1, KYAT3, ZNF770, GJA3, GLT8D1, COA5, PPIG, TRAPPC11, RMP64, TARDBP, SUMO1,
RWDD3, UBXN4, EIF3E, FAM199X, FAM117B, C2CD5, ODC1, ZBTB34, TTC32, RPL22, HNRNPD, RNF144A, MTF2, SRSF3, HLTF, UBE2K, PJVK, SPCS3, RP11-562I5.1, MAGEF1, NUP54, CDKL2, FNBP1L, IREB2, RTL6,
HSDL1, BBX, KIDINS220, MRPL19, PIK3R4, MFSD8, STAM2, GOPC, PTPRG, MSTN, RP4-657E11.10, RBBP4, DDX1, TOMM70, PDS5A, CCDC110, ZSCAN26, RAB4A, TSPYL4, RBM45, FASTKD2, HP1BP3, MIER3, STT3B, IQCB1,
WDR19, RABL3, ZNF148, RP11-641D5.1, KIFAP3, CRBN, RNF138, CDC23, SSB, CNOT6, CEP57, KLHL23, ZFP1, RP11-545A16.3, CHMP2B, PPP1CB, SUCO, KLHL9, CAPRIN1, EIF2A, COPS4, LYSMD3, RMND5A, METTL14, STMN1

Transcription factor: CGGBP1 (CGG triplet repeat binding protein 1)
